Organism: Mus musculus
Source: TFLink, small- and large-scale evidence

Targets (1):
- Ar (androgen receptor)

Transcription factor: Ncoa4 (nuclear receptor coactivator 4)
